Organism: Rattus norvegicus
Source: Rat Genome Database disease ontology annotations
Evidence codes: ISO sequence orthology

Genes annotated directly (1):
- Bco1 (beta-carotene oxygenase 1): ISO from CTD; ISO from OMIM; ISO from ClinVar PMID:25741868

Disease: Hypercarotenemia and Vitamin A Deficiency, Autosomal Dominant
Identifier: DOID:9001798
Synonyms: BCO1-RELATED CONDITION
Parent terms: is a Vitamin A Deficiency; is a carotenemia
